BUTROPIUM
Homo sapiens, Probes & Drugs

Targets (5):
- CHRM5 (cholinergic receptor muscarinic 5): antagonist
- CHRM2 (cholinergic receptor muscarinic 2): antagonist
- CHRM3 (cholinergic receptor muscarinic 3): antagonist
- CHRM4 (cholinergic receptor muscarinic 4): antagonist
- CHRM1 (cholinergic receptor muscarinic 1): antagonist
